GO term: positive regulation of double-strand break repair via homologous recombination
Species: Homo sapiens
Database: Gene Ontology annotations
Description: Any process that activates or increases the frequency, rate or extent of double-strand break repair via homologous recombination.
Identifier: GO:1905168
Synonyms: positive regulation of HDR; positive regulation of homologous recombinational repair; positive regulation of homology-directed repair; positive regulation of HRR; positive regulation of Rad51-dependent recombinational repair; positive regulation of Rhp51-dependent recombinational repair
Parent terms: is a regulation of double-strand break repair via homologous recombination; is a positive regulation of DNA recombination; is a positive regulation of double-strand break repair
Regulates: positively regulates double-strand break repair via homologous recombination
Aspect: biological process
Evidence codes: IBA biological aspect of ancestor; IDA direct assay; IEA electronic annotation; IMP mutant phenotype; ISS sequence or structural similarity

Genes annotated directly (45):
- TRRAP (transformation/transcription domain associated protein): involved in, IDA PMID:27153538
- KAT5 (lysine acetyltransferase 5): involved in, IDA PMID:27153538; IDA PMID:32832608; IDA PMID:38961290
- ACTB (actin beta): involved in, IDA PMID:27153538
- VPS72 (vacuolar protein sorting 72 homolog): involved in, IDA PMID:27153538
- RAD51AP1 (RAD51 associated protein 1): involved in, IDA PMID:17996710; IDA PMID:17996711
- ACTL6A (actin like 6A): involved in, IDA PMID:27153538
- WRAP53 (WD repeat containing antisense to TP53): involved in, IDA PMID:25512560
- WDR48 (WD repeat domain 48): involved in, IDA PMID:27239033; IDA PMID:27463890
- ATM (ATM serine/threonine kinase): involved in, IDA PMID:27941124
- RNF8 (ring finger protein 8): involved in, IDA PMID:23115235
- PRMT1 (protein arginine methyltransferase 1): involved in, IDA PMID:15741314; IDA PMID:29651020
- YEATS4 (YEATS domain containing 4): involved in, IDA PMID:27153538
- SKP2 (S-phase kinase associated protein 2): involved in, IDA PMID:22464731; IBA; IEA
- EP400 (E1A binding protein p400): involved in, IDA PMID:27153538
- HELQ (helicase, POLQ like): involved in, ISS; IEA
- OOEP (oocyte expressed protein): involved in, ISS
- BRD8 (bromodomain containing 8): involved in, IDA PMID:27153538
- RUVBL1 (RuvB like AAA ATPase 1): involved in, IDA PMID:27153538; IEA
- ACTR2 (actin related protein 2): involved in, IDA PMID:29925947
- UCHL3 (ubiquitin C-terminal hydrolase L3): involved in, IDA PMID:27941124
- ING3 (inhibitor of growth family member 3): involved in, IDA PMID:27153538
- PARP1 (poly(ADP-ribose) polymerase 1): involved in, IDA PMID:26344098; IDA PMID:30356214
- ERCC6 (ERCC excision repair 6, chromatin remodeling factor): involved in, IMP PMID:25820262
- RNF126 (ring finger protein 126): involved in, IDA PMID:36563124
- KHDC3L (KH domain containing 3 like, subcortical maternal complex member): involved in, IMP PMID:31609975; ISS
- ARID2 (AT-rich interaction domain 2): involved in, IMP PMID:28381560
- NBN (nibrin): involved in, ISS
- FUS (FUS DNA/RNA binding protein): involved in, IDA PMID:10567410
- CREBBP (CREB binding lysine acetyltransferase): involved in, IDA PMID:38128537
- EPC1 (enhancer of polycomb 1): involved in, IDA PMID:27153538
- TIMELESS (timeless circadian regulator): involved in, IDA PMID:26344098; IDA PMID:30356214
- MRGBP (MRG domain binding protein): involved in, IDA PMID:27153538
- PELI1 (pellino E3 ubiquitin protein ligase 1): involved in, IDA PMID:30952868
- MORF4L1 (mortality factor 4 like 1): involved in, IDA PMID:27153538; IEA
- WAS (WASP actin nucleation promoting factor): involved in, IDA PMID:29925947
- RUVBL2 (RuvB like AAA ATPase 2): involved in, IDA PMID:27153538; IEA
- FANCB (FA complementation group B): involved in, IBA
- MBTD1 (mbt domain containing 1): involved in, IDA PMID:27153538
- DMAP1 (DNA methyltransferase 1 associated protein 1): involved in, IDA PMID:27153538
- MEAF6 (MYST/Esa1 associated factor 6): involved in, IDA PMID:27153538
- MRNIP (MRN complex interacting protein): involved in, IMP PMID:27568553
- PIAS4 (protein inhibitor of activated STAT 4): involved in, IDA PMID:32832608
- EPC2 (enhancer of polycomb 2): involved in, IDA PMID:27153538
- HDGFL2 (HDGF like 2): involved in, IMP PMID:26721387
- MORF4L2 (mortality factor 4 like 2): involved in, IDA PMID:27153538; IEA

Complexes and other annotated entities (1):
- NuA4 histone acetyltransferase complex: involved in, IDA PMID:27153538
